# Huntington's disease-like 1

Organism: Danio rerio
Source: Alliance of Genome Resources disease annotations
Evidence codes: IEA electronic annotation

A prion disease that is characterized by a phenocopy of Huntington disease (unwanted choreatic movements, behavioral and psychiatric disturbances and dementia) that has material basis in autosomal dominant inheritance of 8 extra octapeptide repeats in the prion protein (PRNP) gene on chromosome 20p13.

Associated genes (1):
- prnpa (prion protein a (Kanno blood group)): implicated via orthology, IEA based on PRNP (Hsa)

Identifier: DOID:0090103
Synonyms: early-onset prion disease with prominent psychiatric features; HDL1; HLN1; Huntington disease-like 1; Huntington-Like Neurodegenerative Disorder 1; Huntington-Like Neurodegenerative Disorder, Autosomal Dominant
Parent terms: is a Huntington's disease; is a prion disease
